Gene list: U-CH2
Species: Homo sapiens
Database: Harmonizome dataset COSMIC Cell Line Gene Mutation Profiles
Description: cell line derived from bone (Catalogue of Somatic Mutations In Cancer)
Set type: cell line
Association: gene-cell line associations by mutation of gene in cell line
Measurement: gene mutation by data aggregation

Genes (181):
NOL6, RNF157, ITGB2, EPB41L4A, DNAH3, EIF3H, UBA3, USP38, ADGRA3, KCNN3, TSLIG3B, MUC16, MUC5AC, GPR179, KIF4B, CSMD2, MUC12, HELZ2, DAXX, RASSF6, TRPC7, TAF15, SLC38A9, ADAMTS9, POLR1A,
ADAMTS3, AGBL2, EYS, CENPF, ZP2, HDAC5, ANKRD26, HCN4, VPS13C, LRCH4, NOTCH2, SLC13A2, IWS1, WDR87, ATP10A, HMBS, DIDO1, NPAT, FKTN, FLNC, BCAS1, MKI67, LNPEP, SPOCK1, SH3PXD2A,
DDX28, LYRM1, ATG13, NEB, PRAMEF2, FAM111A, OR51E1, PCDHGB2, LRP11, DUOX1, CFAP46, TRIM55, EPDR1, EVC2, CACNA1G, TLN2, ADAM22, INTS2, PITPNM1, UNC13A, TONSL, DROSHA, BICC1, THOC2, PCDHGA11,
CDHR2, SAGE1, SYNPO, DDI1, MUC5B, KRTAP4-9, ANKLE1, TRIM63, PRKCA, GSDMC, CACNA1F, MYO10, MAN2B2, SGSM3, PLCE1, OR1G1, RC3H2, CYP1A2, GALNT8, OR4F6, OTOG, MUC4, NRAP, GUK1, AICDA,
IL12RB1, MEN1, TMEM63C, SYNE2, KRTAP10-9, KRTAP9-9, HIP1R, ENO4, SLC39A2, SHARPIN, EPHB6, WDR44, ALK, IGDCC3, CHD6, SEC31B, TMEM145, MAP1A, HERC2, ECHS1, PRB4, ABCA13, KIAA1671, TPCN2, VPS35,
ATL3, MSLNL, USP25, ZSWIM6, RPS6KA5, RPL19, NECTIN2, SSH3, PITHD1, SERPINI1, VN2R1P, TTC21B, EPB41L5, TMEM138, ADAMTSL4, UBE2T, SIRAL2, TSC22D1, AKAP10, KCNQ1, GPRIN2, ANKRD53, PCDH18, CA1, PCSK6,
NEIL2, UNKL, DDX12P, BMAL1, S100A7A, SAMM50, RXFP4, PIDD1, DNASE1, SETD4, TMEM202, SLC4A4, MYO19, LRFN3, GNAS, OR56A3, KCNJ8, KRTAP12-3, ZNF551, SRFBP1, RTCA, PACSIN2, UQCR10, FSCN1, ARAF,
DNAH11, LILRB4, DNAH5, ALPK1, PRSS2, RSF1
